Organism: Caenorhabditis elegans
Source: WormEnrichr library GO Biological Process AutoRIF
Set type: genes linked to the term through PubMed papers that mention both

Genes (61):
- hif-1 (Hypoxia-inducible factor 1;PAS domain-containing protein)
- hmgs-1 (Hydroxymethylglutaryl-CoA synthase)
- rpl-37A (Large ribosomal subunit protein eL43)
- dod-3 (Downstream Of DAF-16 (regulated by DAF-16))
- ins-6 (putative insulin-like peptide beta-type 5)
- rpt-6 (26S proteasome regulatory subunit 8)
- rnf-1 (RING-type domain-containing protein)
- ubh-4 (Ubiquitin carboxyl-terminal hydrolase ubh-4)
- atg-16.2 (Autophagic-related protein 16.2)
- ltah-1.2 (Peptidase M1 leukotriene A4 hydrolase/aminopeptidase C-terminal domain-containing protein)
- hlh-30 (Helix-loop-helix protein 30)
- lgg-1 (Protein lgg-1)
- Y67D8C.9 (Aminopeptidase)
- AC3.5 (Aminopeptidase;Aminopeptidase-like protein AC3.5)
- anp-1 (Aminopeptidase)
- ced-9 (Apoptosis regulator ced-9)
- ced-3 (Cell death protein 3 subunit p17)
- pat-3 (Integrin beta pat-3)
- swm-1 (Serine protease inhibitor swm-1)
- atfs-1 (Stress activated transcription factor atfs-1)
- skn-1 (BZIP domain-containing protein;Protein skinhead-1)
- fsn-1 (F-box/SPRY domain-containing protein 1)
- itr-1 (Inositol 1,4,5-trisphosphate receptor itr-1)
- sqst-1 (ZZ-type domain-containing protein)
- hsf-1 (Heat shock transcription factor hsf-1)
- ins-9 (INSulin related)
- daf-2 (Insulin-like receptor subunit beta;Protein kinase domain-containing protein;receptor protein-tyrosine kinase)
- egl-1 (Programmed cell death activator egl-1)
- xbp-1 (X-box-binding protein 1)
- ins-4 (putative insulin-like peptide beta-type 1)
- unc-40 (Netrin receptor unc-40)
- fkb-4 (peptidylprolyl isomerase)
- nhx-2 (Na(+)/H(+) exchanger protein 2)
- daf-16 (Forkhead box protein O)
- rpn-10 (26S proteasome non-ATPase regulatory subunit 4)
- ltah-1.1 (Aminopeptidase ltah-1.1)
- lin-35 (Retinoblastoma-like protein homolog lin-35)
- casy-1 (Calsyntenin C-terminal domain-containing protein;Secreted calsyntenin-1)
- dao-4 (Protein dao-4)
- madd-4 (Protein madd-4)
- alfa-1 (ALS/FTD Associated gene homolog)
- ulp-4 (Ubiquitin-like protease 4)
- fbl-1 (Fibulin-1)
- dod-19 (Downstream Of DAF-16 (regulated by DAF-16);GH131_N domain-containing protein;IgGFc_binding domain-containing protein)
- rfp-1 (E3 ubiquitin-protein ligase bre-1)
- eif-3.K (Eukaryotic translation initiation factor 3 subunit K)
- atg-13 (Autophagy-related protein 13 homolog)
- try-5 (Trypsin-like protease try-5)
- elt-2 (Transcription factor elt-2)
- atg-4.1 (Cysteine protease atg-4.1)
- prmt-1 (Protein arginine N-methyltransferase 1)
- bec-1 (Beclin homolog)
- gon-1 (A disintegrin and metalloproteinase with thrombospondin motifs gon-1;Peptidase M12B domain-containing protein)
- pept-1 (Peptide transporter family 1)
- ins-1 (Insulin-like peptide INSL5)
- cul-4 (Cullin-4)
- egl-3 (Neuroendocrine convertase 2)
- egl-19 (Voltage-dependent L-type calcium channel subunit alpha)
- mrpl-36 (Ribosomal protein)
- emb-9 (Collagen alpha-1(IV) chain)
- atg-4.2 (Cysteine protease atg-4.2)

Gene list: regulation of peptidase activity (GO:0052547)
